# complete embryonic lethality between implantation and somite formation

Organism: Mus musculus (genes given as human orthologs)
Source: Harmonizome dataset MPO Gene-Phenotype Associations
Set type: phenotype
Association: gene-phenotype associations from phenotyping studies of knockout mice
Measurement: association by various assays depending on phenotype

death of all organisms of a given genotype in a population between the point of implantation and somite formation (Mus: E4.5 to less than E8) (Mammalian Phenotype Ontology, MP_0011096)

Genes (251):
POFUT2, PTPMT1, BECN1, PITPNB, PHB1, VAV1, REV3L, GPX4, MDM4, NCDN, BUB1B, TAL1, STX4, CLNS1A, SMARCC1, COPS2, HAND1, ZNF281, CXXC1, CDC45, CYP17A1, CAMLG, UROD, MYBL2, EZH2,
FGF4, PSMD4, APEX1, HNRNPC, ELL, CDC42, GINS1, PLK4, UBE2I, H2AZ1, ARC, DNAJA3, ESPL1, ODC1, TINF2, BMPR1A, CSNK2B, TOP3A, PPP1R12A, TRIM28, FLCN, TPI1, DLD, MRC1, SRRT,
SRSF1, PFAS, TXN, HSP90B1, TRPM7, PTBP1, DYNC1H1, SERPINB5, KDM1A, RAPGEF1, RBX1, COPS5, ITGB1, LIMS1, SETDB1, SRSF2, TIMELESS, DGCR8, GNPNAT1, ADAMTS9, AHCTF1, PGM3, PAFAH1B1, SMARCB1, IPO9,
TPT1, MST1R, CDC25A, ELF5, LSM4, BRCA1, CUL3, PAX6, PSMG1, GNL3, CUL1, RAE1, SMAD4, COPS6, DRAP1, PRMT1, SETD1A, CCNA2, MTOR, PPP4C, DPAGT1, STXBP3, SMARCA5, SALL4, ANAPC2,
ILK, E4F1, MTBP, NRF1, PFDN2, FH, TENM4, TBXT, NRBP1, UBE2N, PAXIP1, UBA3, POU5F1, CDC20, SBDS, STAT3, TGS1, NLE1, SSB, FERMT2, RINT1, SIN3A, RFK, FBN1, INTS6,
PTPN11, ATR, KNL1, PPRC1, CHEK1, TLX2, RPTOR, SUDS3, BUB1, ATOH8, DAD1, MAPK1, EOMES, ZNF24, GJB3, GATA6, CENPA, ARID1A, HNF1B, LAMB1, PPP1R8, POT1, KPNB1, TSG101, PKNOX1,
CDAN1, SSRP1, ACLY, ABCE1, MBD3, GEMIN2, MNAT1, BMP4, RPL38, CTNNB1, LAMTOR1, LAMC1, NDEL1, KIF11, UPF1, MET, BARD1, NCAPG2, GUCY1B1, CDX2, RAD51B, RYBP, BPTF, RAD50, TJP2,
SOX2, SDHD, POLD1, AMD1, PPP2CA, KAT8, GMNN, DHX9, BTF3, LTBP2, PSMD7, BIRC5, CHMP4B, EXT2, TRIM33, TARDBP, ENO1, RAD51, DHX36, THAP11, PELO, AGO2, BMPR2, DSP, CENPE,
RIC8A, GCLC, FRS2, NMT1, PARG, LAMA1, MAX, NBN, FGFR2, SMN1, PCSK5, GRB2, MED12, NR5A2, TAF10, BUB3, PFKFB3, CSE1L, TERF1, NANOG, DICER1, TSHZ2, CDH1, RBBP6, MACF1,
CDC7, GINS4, PTEN, PPHLN1, NUP62, EXT1, ACVR1, FGFR1, CHKA, DMBT1, MCM4, DHX29, ACACA, PAX3, MYH9, RAD51C, BYSL, MAD2L1, THOC5, RAC1, HINFP, FXN, GADD45GIP1, MDM2, SMAD2,
NODAL

Link: http://www.informatics.jax.org/searches/Phat.cgi?id=MP:0011096
